Organism: Homo sapiens
Source: PanglaoDB
Organ: Kidney
Germ layer: Mesoderm

Canonical markers (74):
ABCC2 AGXT2 AK4 ALPL AOAH APOE AQP1 ASL ASS1 CACNG5 CLDN2 CRYL1 CYP2E1 DPP4 ENPEP FAH FBP1 FOLR1 FUT9 G6PC1 GC GCDH GHR GLYAT GNG13
GSTA2 GSTZ1 HAAO HGD HNF4A HSD11B1 KHK LRP2 MIOX NAPSA NME4 NOX4 OSGIN1 PCK1 PDZK1 PPIC RBP4 SCIN SERPINF2 SLC13A1 SLC13A3 SLC16A9 SLC17A1 SLC17A3 SLC22A1
SLC22A12 SLC22A13 SLC22A6 SLC22A7 SLC22A8 SLC23A3 SLC34A1 SLC36A2 SLC4A4 SLC5A1 SLC5A12 SLC5A2 SLC5A8 SLC6A18 SLC6A19 SLC7A13 SLC9A8 SOD3 SORD TFF3 TGFBI TMEM106A TTC36 UPB1

Other markers (2):
- PKHD1 (PKHD1 ciliary IPT domain containing fibrocystin/polyductin)
- SLC47A1 (solute carrier family 47 member 1)

Cell type: Proximal tubule cells
